Cerebral astrocytoma childhood
Homo sapiens, Enrichr library Rare Diseases GeneRIF ARCHS4 Predictions

Set type: genes associated with a disease
Resource: https://www.ncbi.nlm.nih.gov/gene/about-generif

Genes (200):
ACLY, AHCY, ALYREF, ANAPC1, ANKRD52, ARHGAP11A, ATAD3A, BAG6, BLTP2, BUB1B, CAD, CANX, CAPRIN1, CARM1, CBX2, CCAR2, CCNA2, CCT3, CCT7, CDC20, CDC25A, CDCA5, CHD4, CHERP, CKAP5,
CLTC, CLUH, CNOT1, CSE1L, DAG1, DAZAP1, DDB1, DDX54, DHX37, DHX9, E2F1, EEF2, EIF3A, EIF3B, EIF3C, EIF4B, EIF4G1, EIF4H, EIF5A, ESPL1, ETF1, FANCI, FBXL19, FKBP4, FOXM1,
FUBP3, G3BP1, GANAB, GATAD2A, GCN1, GTF2I, GTF3C1, H2AX, HASPIN, HCFC1, HDGF, HDLBP, HEATR1, HIRA, HNRNPA2B1, HNRNPA3, HNRNPAB, HNRNPF, HNRNPK, HNRNPL, HNRNPM, HNRNPU, HNRNPUL1, HSPD1, HUWE1,
HYOU1, ICMT, ILF3, INCENP, INTS1, IPO4, IPO5, IPO7, JPT2, KDM1A, KDM3B, KDM5C, KHSRP, KIF20A, KIFC1, KPNB1, LARP1, LMNB1, LMNB2, LONP1, LRPPRC, LRRC59, MAZ, MCM2, MCM3,
MCM4, MCM5, MCM7, MDC1, MDN1, MKI67, MLEC, MTA1, MYBBP1A, MYBL2, NAA50, NACC1, NCAPD2, NCAPD3, NCAPG2, NDC1, NELFB, NOC2L, NONO, NOP9, NSD2, NSUN2, NUP153, NUP188, NUP205,
NUP210, PAICS, PARP1, PES1, PFAS, PIP5K1A, PKM, POLD1, PPM1G, PPP5C, PRKDC, PRMT1, PRPF19, PRPF8, PRRC2A, PSMD3, PTBP1, PTPN11, RACGAP1, RAD23B, RAVER1, RBM12, RCC1, RCC2, RFWD3,
RRP1B, SCRIB, SENP3, SERBP1, SF3B3, SFPQ, SHMT2, SLC1A5, SMARCC1, SMARCD1, SMARCD2, SMC4, SMG5, SMPD4, SND1, SNRNP200, SPAG5, SPINDOC, SRRT, SRSF1, SSRP1, STIP1, STRN4, SYNCRIP, TAF15,
TCF20, TCF3, TICRR, TMPO, TOPBP1, TPX2, TRAF7, TRAP1, TRIM28, TRRAP, TUBB, U2AF2, UBA1, UBA2, UBTF, UPF1, USP5, VARS1, VCP, WDR5, XPO1, XPOT, XRCC5, YBX1, ZBTB12
